# trigeminal nerve structural organization

Organism: Xenopus tropicalis
Source: Gene Ontology annotations
Aspect: biological process
Evidence codes: IEA electronic annotation

The process that contributes to the act of creating the structural organization of the oculomotor nerve. This process pertains to the physical shaping of a rudimentary structure. The trigeminal nerve is composed of three large branches. They are the ophthalmic (V1, sensory), maxillary (V2, sensory) and mandibular (V3, motor and sensory) branches. The sensory ophthalmic branch travels through the superior orbital fissure and passes through the orbit to reach the skin of the forehead and top of the head. The maxillary nerve contains sensory branches that reach the pterygopalatine fossa via the inferior orbital fissure (face, cheek and upper teeth) and pterygopalatine canal (soft and hard palate, nasal cavity and pharynx). The motor part of the mandibular branch is distributed to the muscles of mastication, the mylohyoid muscle and the anterior belly of the digastric. The mandibular nerve also innervates the tensor veli palatini and tensor tympani muscles. The sensory part of the mandibular nerve is composed of branches that carry general sensory information from the mucous membranes of the mouth and cheek, anterior two-thirds of the tongue, lower teeth, skin of the lower jaw, side of the head and scalp and meninges of the anterior and middle cranial fossae.

Genes annotated directly (1):
- plxna4 (plexin A4): acts upstream of or within, IEA

Identifier: GO:0021637
Synonyms: trigeminal nerve structural organisation
Parent terms: is a cranial nerve structural organization; part of trigeminal nerve morphogenesis
